Organism: Pseudomonas aeruginosa PAO1
Source: Gene Ontology annotations
Aspect: biological process
Evidence codes: IEA electronic annotation

Genes annotated directly (1):
- PA3758 (N-acetylglucosamine-6-phosphate deacetylase): involved in, IEA

Further genes annotated to more specific terms (1):
wbpM

GO term: N-acetylglucosamine metabolic process
The chemical reactions and pathways involving N-acetylglucosamine. The D isomer is a common structural unit of glycoproteins in plants, bacteria and animals; it is often the terminal sugar of an oligosaccharide group of a glycoprotein.
Identifier: GO:0006044
Synonyms: N-acetylglucosamine metabolism
Parent terms: is a amino sugar metabolic process
Child terms with annotated genes: N-acetylglucosamine biosynthetic process (1); N-acetylglucosamine catabolic process (1)
